Gene list: lipidlipoprotein
Species: Homo sapiens
Database: Harmonizome dataset GeneRIF Biological Term Annotations
Set type: biological term
Association: gene-biological term associations from literature-supported statements describing functions of genes
Measurement: association by literature curation

Genes (8):
- APOB (apolipoprotein B)
- APOC3 (apolipoprotein C3)
- APOE (apolipoprotein E)
- GALNT2 (polypeptide N-acetylgalactosaminyltransferase 2)
- HMGCR (3-hydroxy-3-methylglutaryl-CoA reductase)
- LCAT (lecithin-cholesterol acyltransferase)
- LPL (lipoprotein lipase)
- PPARG (peroxisome proliferator activated receptor gamma)
